GO term: ATAC complex
Species: Macaca mulatta
Database: Gene Ontology annotations
Description: A chromatin remodeling complex that regulates transcription via acetylation primarily of nucleosomal histones H3 and possibly H4. Shares the histone acetylation (HAT) module of GCN5/PCAF-ADA2-ADA3-SGF29 (or orthologs) with the related SAGA complex (GO:0000124). Contains HAT subunits GCN5 or PCAF in a mutually exclusive manner. In addition to the HAT module contains DR1/NC2B, KAT14, MBIP, WDR5, YEATS2 and ZZZ3 or orthologs. Also regulates the activity of non-histone targets and orchestrates mitotic progression by regulating Cyclin A degradation through acetylation.
Identifier: GO:0140672
Synonyms: Ada two A containing complex; Ada Two-A containing complex; Ada-Two-A-containing complex; ADA2A-containing complex; G-ATAC complex; KAT2A-containing ATAC complex
Parent terms: is a SAGA-type complex
Aspect: cellular component
Evidence codes: IBA biological aspect of ancestor; IEA electronic annotation

Genes annotated directly (3):
- YEATS2 (YEATS domain containing 2): part of, IEA; IBA
- KAT2A (lysine acetyltransferase 2A): part of, IEA; IBA
- KAT2B (lysine acetyltransferase 2B): part of, IEA; IBA

Genes annotated directly: part of, IEA (13):
WDR5 FNBP1L POLE3 SGF29 TADA3 G7N316 TADA2A POLE4 MBIP DR1 MAP3K7 ZZZ3 KAT14
